GO term: insulin binding
Species: Mus musculus
Database: Gene Ontology annotations
Description: Binding to insulin, a polypeptide hormone produced by the islets of Langerhans of the pancreas in mammals, and by the homologous organs of other organisms.
Identifier: GO:0043559
Parent terms: is a protein binding; is a peptide hormone binding
Aspect: molecular function
Evidence codes: IDA direct assay; IEA electronic annotation; ISO sequence orthology; ISS sequence or structural similarity

Genes annotated directly (5):
- C2cd2l (C2 calcium-dependent domain containing 2-like): enables, IDA PMID:24012759
- Ide (insulin degrading enzyme): enables, ISO
- Igf1r (insulin-like growth factor I receptor): enables, ISO
- Insr (insulin receptor): enables, ISS; ISO; IEA
- Pik3r1 (phosphoinositide-3-kinase regulatory subunit 1): enables, IEA; ISO
